anterior uveitis
Xenopus tropicalis, Alliance of Genome Resources disease annotations

Inflammation of the anterior uvea comprising the iris, angle structures, and the ciliary body. Manifestations of this disorder include ciliary injection, exudation into the anterior chamber, iris changes, and adhesions between the iris and lens (posterior synechiae). Intraocular pressure may be increased or reduced.

Identifier: DOID:1407
Parent terms: is a panuveitis
Child terms with annotated genes: Behcet's disease (72); iridocyclitis (4)
Evidence codes: IEA electronic annotation

Associated genes (27):
- thbd (thrombomodulin): implicated via orthology, IEA based on THBD (Hsa)
- LOC100497496 (coagulation factor XIII B chain): implicated via orthology, IEA based on CFH (Hsa)
- LOC100497914 (complement C3): marker via orthology, IEA based on C3 (Hsa), C3 (Rno)
- LOC101734099 (complement C3): marker via orthology, IEA based on C3 (Hsa), C3 (Rno)
- serpinf1 (serpin peptidase inhibitor, clade F (alpha-2 antiplasmin, pigment epithelium derived factor), member 1): marker via orthology, IEA based on Serpinf1 (Rno)
- akr1b1 (aldo-keto reductase family 1, member B1 (aldose reductase)): implicated via orthology, IEA based on Akr1b1 (Rno)
- cfh (complement factor H): implicated via orthology, IEA based on CFH (Hsa)
- LOC100497748 (thrombomodulin): implicated via orthology, IEA based on THBD (Hsa)
- LOC100497762 (complement C3): marker via orthology, IEA based on C3 (Hsa), C3 (Rno)
- LOC100492966 (A.superbus venom factor 1): marker via orthology, IEA based on C3 (Hsa), C3 (Rno)
- LOC100492134 (complement C3): marker via orthology, IEA based on C3 (Hsa), C3 (Rno)
- mhc1-uca (major histocompatibility complex, class 1, UC alpha chain): implicated via orthology, IEA based on HLA-B (Hsa)
- cfb (complement factor B): marker via orthology, IEA based on CFB (Hsa)
- mhc1-uaa (major histocompatibility complex, class I, UA alpha chain): implicated via orthology, IEA based on HLA-B (Hsa)
- svep1l (sushi, von Willebrand factor type A, EGF and pentraxin domain containing 1 like): implicated via orthology, IEA based on CFH (Hsa)
- LOC100485927 (toll-like receptor 2 type-2): implicated via orthology, IEA based on TLR2 (Hsa)
- LOC100491968 (complement C3): marker via orthology, IEA based on C3 (Hsa), C3 (Rno)
- c2 (complement C2): implicated via orthology, IEA based on C2 (Hsa)
- ccl4 (C-C motif chemokine ligand 4): marker via orthology, IEA based on Ccl3 (Rno)
- tnf (tumor necrosis factor): implicated via orthology, IEA based on TNF (Hsa)
- tlr2 (toll like receptor 2): implicated via orthology, IEA based on TLR2 (Hsa)
- c3 (complement C3): marker via orthology, IEA based on C3 (Hsa), C3 (Rno)
- LOC105946710 (C-C motif chemokine 4 homolog): marker via orthology, IEA based on Ccl3 (Rno)
- ccr2 (chemokine (C-C motif) receptor 2): marker via orthology, IEA based on Ccr5 (Rno)
- nos2 (nitric oxide synthase 2): marker via orthology, IEA based on Nos2 (Rno)
- cd59 (CD59 molecule (CD59 blood group)): implicated via orthology, IEA based on Cd59b (Rno)
- LOC108646250 (complement C3): marker via orthology, IEA based on C3 (Hsa), C3 (Rno)

Further genes annotated to more specific terms (65):
- slc11a1 (solute carrier family 11 member 1)
- fas (Fas cell surface death receptor)
- LOC100494903 (intercellular adhesion molecule 5)
- stat4 (signal transducer and activator of transcription 4)
- cpb2 (carboxypeptidase B2)
- LOC100497569 (galactoside 2-alpha-L-fucosyltransferase 2)
- ace (angiotensin I converting enzyme)
- apcs.3 (amyloid P component, serum gene 1)
- mhc2-dma (major histocompatibility complex, class II, DM alpha)
- fut1 (fucosyltransferase 1 (H blood group))
- nos3 (nitric oxide synthase 3)
- mbl2 (mannose binding lectin 2)
- mmp2 (matrix metallopeptidase 2)
- fut2 (fucosyltransferase 2 (H blood group))
- mhc2-dmb (major histocompatibility complex, class II, DM beta)
- irf8 (interferon regulatory factor 8)
- vim (vimentin)
- LOC105946938 (interleukin-1 beta-like)
- cyp1a1 (cytochrome P450 family 1 subfamily A member 1)
- XB22062350 (provisional ortholog of N-acetyltransferase 2)
- vdr (vitamin D receptor)
- LOC100494743 (intercellular adhesion molecule 5)
- il10 (interleukin 10)
- stat3.2 (signal transducer and activator of transcription 3, gene 2)
- LOC100487812 (galactoside 2-alpha-L-fucosyltransferase 2)
- adipoq (adiponectin, C1Q and collagen domain containing)
- tlr3 (toll like receptor 3)
- hmox1 (heme oxygenase 1)
- vegfb (vascular endothelial growth factor B)
- tnfrsf1a (TNF receptor superfamily member 1A)
- mhc2-dab (major histocompatibility complex, class II, DA beta)
- ctla4 (cytotoxic T-lymphocyte associated protein 4)
- pon2 (paraoxonase 2)
- mmp9.2 (matrix metallopeptidase 9 gene 2)
- serpine1 (serpin peptidase inhibitor, clade E (nexin, plasminogen activator inhibitor type 1), member 1)
- cat.2 (catalase, gene 2)
- ifng (interferon gamma)
- apcs.2 (amyloid P component, serum, gene 2)
- sod1 (superoxide dismutase 1)
- cat.3 (catalase, gene 3)
- tgfb1 (transforming growth factor beta 1)
- LOC116406860 (Fc receptor-like protein 3)
- LOC101735096 (integrin alpha-D)
- vegfa (vascular endothelial growth factor A)
- crp.1 (C-reactive protein, pentraxin-related, gene 1)
- f5 (coagulation factor V (proaccelerin, labile factor))
- il1b (interleukin 1 beta)
- edn1 (endothelin 1)
- cat (catalase, gene 1)
- LOC116406858 (high affinity immunoglobulin gamma Fc receptor I-like)
- LOC116407803 (integrin alpha-M-like)
- vwf (von Willebrand factor)
- stat3 (signal transducer and activator of transcription 3 gene 1)
- crp.2 (C-reactive protein, pentraxin-related, gene 2)
- dhcr7 (7-dehydrocholesterol reductase)
- itgad (integrin subunit alpha D)
- ptpn22 (protein tyrosine phosphatase non-receptor type 22)
- il18 (interleukin 18 gene 1)
- itga2 (integrin subunit alpha 2)
- LOC100496716 (interleukin-18)
- il21r (interleukin 21 receptor)
- il6 (interleukin 6)
- ikbkg (inhibitor of nuclear factor kappa B kinase subunit gamma)
- cd40lg (CD40 ligand (TNF superfamily, member 5, hyper-IgM syndrome))
- proz (protein Z, vitamin K-dependent plasma glycoprotein)
